GO term: purine nucleotide catabolic process
Species: Mus musculus
Database: Gene Ontology annotations
Description: The chemical reactions and pathways resulting in the breakdown of a purine nucleotide, a compound consisting of nucleoside (a purine base linked to a deoxyribose or ribose sugar) esterified with a phosphate group at either the 3' or 5'-hydroxyl group of the sugar.
Identifier: GO:0006195
Synonyms: purine nucleotide breakdown; purine nucleotide catabolism; purine nucleotide degradation
Parent terms: is a purine nucleotide metabolic process; is a nucleotide catabolic process; is a purine-containing compound catabolic process
Child terms with annotated genes: NADP+ catabolic process (4); purine ribonucleotide catabolic process (95); purine deoxyribonucleotide catabolic process (16); NAD+ catabolic process (7)
Aspect: biological process
Evidence codes: IEA electronic annotation; ISO sequence orthology; ISS sequence or structural similarity

Genes annotated directly (2):
- Nudt15 (nudix hydrolase 15): involved in, ISS; IEA; ISO
- Dnph1 (2'-deoxynucleoside 5'-phosphate N-hydrolase 1): involved in, IEA

Further genes annotated to more specific terms (106):
Ada, Adpgk, Aldoa, Aldoart2, Aldob, Aldoc, Ampd3, Aox1, Art2b, Bcl2l13, Bpgm, Col6a1, Eno1, Eno2, Eno3, Eno4, Enpp1, Entpd1, Entpd4, Ep300, Fabp1, Fkrp, Foxk1, Foxk2, Gale,
Galk1, Galt, Gapdh, Gapdhrt, Gapdhrt2, Gapdhs, Gck, Gda, Gmpr2, Gnat1, Gpi1, Gpr87, Hint1, Hk1, Hk2, Hk3, Hkdc1, Hprt1, Hspa12a, Itpa, Khk, Lipa, Mfsd8, Mpi, Mttp,
Ncf1, Ncf2, Nnmt, Nt5c, Nt5c1a, Nt5c1b, Nt5c2, Nt5e, Nt5m, Nudt12, Nudt16, Nudt17, Nudt18, Nudt9, Parp14, Pde10a, Pde1a, Pde2a, Pde4a, Pde4b, Pde4c, Pde4d, Pde5a, Pde7a, Pde7b,
Pde8a, Pde8b, Pde9a, Pfkfb1, Pfkfb2, Pfkfb3, Pfkfb4, Pfkl, Pfkm, Pfkp, Pgam1, Pgam2, Pgk1, Pgk2, Pklr, Pkm, Pnp, Ran, Rasl2-9, Samhd1, Sarm1, Sirt6, Tkfc, Tpi1, Ucp2,
Uox, Urad, Urah, Xdh, Xpo4, Yap1
